# PMC6610624-41598 2019 45989 MOESM4 ESM.xlsx-CD14 Greenyellow-ACVR2A ACVR2A

Organism: Homo sapiens
Source: Enrichr library Rummagene kinases
Set type: gene sets mined from supplementary tables of open-access papers
Resource: https://rummagene.com/

Genes (32):
KANSL3 APOD NDST1 CCL5 MASP1 CHD4 ENSA TMEM59L MICAL2 TNNI3 PRODH SFI1 PAX8 KSR1 OCA2 HAP1 RRP15 RNGTT AGTPBP1 ZNRF4 HYAL2 ITGAL FLCN SLC12A4 POLR2C
MMP9 STK39 S1PR4 CD3D TCAF1 PRDM14 ASXL2

Study: PMC6610624
